# Teebi hypertelorism syndrome 2

Organism: Xenopus tropicalis
Source: Alliance of Genome Resources disease annotations
Evidence codes: IEA electronic annotation

A Teebi hypertelorism syndrome that has material basis in mutation in heterozygous mutation in the CDH11 gene on chromosome 16q21.

Associated genes (1):
- cdh11 (cadherin 11): implicated via orthology, IEA based on CDH11 (Hsa)

Identifier: DOID:0081074
Synonyms: TBHS2
Parent terms: is a Teebi hypertelorism syndrome
